thiram BOSS
Homo sapiens, Enrichr library DSigDB

Set type: genes related to a drug: targets, kinase assay hits, perturbation signatures and literature links
Resource: http://tanlab.ucdenver.edu/DSigDB/DSigDBv1.0/

Genes (55):
NR3C1 SELE GAPDH VDR SARS2 HSP90AA1 NFE2L2 PLK1 PKM HBB HPGD RGS12 PTGER2 DDT CYGB MDM2 NLRP1 GMNN CYP2B6 CACNA1B GNAI1 ATXN2 HSPB1 TDP1 KAT2A
MAP1LC3A SLC7A1 KCNH2 HLP PRMT1 SMARCA2 GPX1 LDHA KRT6B JAK2 KRT5 NR2E3 HTT CYP19A1 CYP3A4 PALLD AR ACHE DRD3 KCNQ1 HSD17B10 CYP2C8 INS KDM4E RXRA
NFKBIA ALDH1A1 PPARD EHMT2 APP
